Proton-coupled folate transporter (SLC46A1)
Therapeutic Target Database, successful target

Gene: SLC46A1
Synonyms: Solute carrier family 46 member 1; PCFT/HCP1; PCFT; Heme carrier protein 1; HCP1; G21
Function: Has been shown to act both as an intestinal proton-coupled high-affinity folate transporter and as an intestinal heme transporter which mediates heme uptake from the gut lumen into duodenal epithelial cells. The iron is then released from heme and may be transported into the bloodstream. Dietary heme iron is an important nutritional source of iron. Shows a higher affinity for folate than heme.

Drugs by highest clinical status
Approved: Methotrexate (modulator); Folic Acid (modulator)
Investigative: [3H]N5-methylfolate (modulator); [3H]folinic acid (modulator); PREMETREXED (modulator)
